D-sorbitol metabolic process
Arabidopsis thaliana, Gene Ontology annotations

The chemical reactions and pathways involving sorbitol (D-glucitol), one of the ten stereoisomeric hexitols. It can be derived from glucose by reduction of the aldehyde group.

Identifier: GO:0006060
Synonyms: sorbitol metabolism
Parent terms: is a hexitol metabolic process
Aspect: biological process
Evidence codes: IBA biological aspect of ancestor; IDA direct assay

Genes annotated directly (1):
- AT5G51970 (GroES-like zinc-binding alcohol dehydrogenase family protein): acts upstream of or within, IDA PMID:23498864 | involved in, IBA
